Myeloid cells, Spleen
Mus musculus, singleCellBase

Papers: Noninvasive ultrasound stimulation of the spleen to treat inflammatory arthritis | MicroRNA-146a regulates immune related adverse events caused by immune _heckpoint inhibitors
Tissue: Spleen

Markers, PMID 30862842 (1):
- Fcer1g (Fc receptor, IgE, high affinity I, gamma polypeptide)

Markers, PMID 32125286 (5):
C1qa C1qb Csf3r Cxcr2 Ly6g
